GO term: membrane
Organism: Escherichia coli K-12
Source: Gene Ontology annotations
Aspect: cellular component
Further genes annotated only to more specific terms: 629
Evidence codes: EXP inferred from experiment; HDA high-throughput direct assay; IBA biological aspect of ancestor; IDA direct assay; IEA electronic annotation; IEP expression pattern; IMP mutant phenotype; ISM sequence model; NAS non-traceable author statement; RCA reviewed computational analysis; TAS traceable author statement
A lipid bilayer along with all the proteins and protein complexes embedded in it and attached to it.
Identifier: GO:0016020
Parent terms: is a cellular anatomical structure
Child terms with annotated genes: plasma membrane (1285); outer membrane (133); extrinsic component of membrane (9); organelle membrane (1); side of membrane (50); membrane protein complex (327); membrane microdomain (1)

Genes annotated directly (429):
- potG: located in, NAS PMID:11421274
- livG: located in, NAS PMID:2195019; IDA PMID:2993238
- tolR: located in, NAS PMID:17233825; IEA
- lptB: located in, NAS PMID:19500581
- envY: located in, IDA PMID:6317653
- gntP: located in, IDA PMID:8550444; IEA
- gyrA (DNA gyrase subunit A): located in, HDA PMID:16858726
- htpX: located in, IDA PMID:16076848
- ycjN: located in, NAS PMID:18634750
- mzrA (modulator protein MzrA): located in, IEP PMID:19432797
- appC: located in, HDA PMID:16858726
- cynX (cyanate transporter): located in, IEA; RCA PMID:9529885
- potF: located in, NAS PMID:11421274
- mglA: located in, NAS PMID:6294056
- yphD: located in, NAS PMID:18634750; IEA
- malK: located in, IDA PMID:16079137; IDA PMID:18456666
- nuoF: located in, IDA PMID:16079137
- nikE: located in, NAS PMID:22885853
- mscL: located in, HDA PMID:16858726; IEA
- nuoA: located in, IDA PMID:16079137
- fecB: located in, NAS PMID:2651410
- aspA: located in, HDA PMID:16858726
- fecC: located in, NAS PMID:2651410; IEA
- gcd: is active in, IBA | located in, IDA PMID:8509415; IEA
- lptF: located in, IDA PMID:15919996; NAS PMID:19500581; IEA
- oppC: located in, NAS PMID:3536860; NAS PMID:9495761; IEA
- hisP: located in, NAS PMID:8801422; NAS PMID:8995374
- metQ: located in, IDA PMID:30352853
- sdhC: located in, NAS PMID:16079137; IEA
- codB (cytosine transporter): located in, IDA PMID:1640834; IEA
- secF: located in, NAS PMID:8253068
- nikA: located in, NAS PMID:22885853
- ptsG: located in, NAS PMID:12716891; NAS PMID:18319344; IEA
- potD (spermidine preferential ABC transporter periplasmic binding protein): located in, NAS PMID:11421274
- glnP: located in, NAS PMID:30239791; IEA
- dppB: located in, NAS PMID:16905647; NAS PMID:7536291; IEA
- livM: located in, NAS PMID:2195019; IEA
- pldB: is active in, IBA | located in, IDA PMID:3908447
- mlaE: located in, NAS PMID:29358647
- tolQ: located in, NAS PMID:17233825; IEA
- gabP: located in, IDA PMID:9806886; IEA
- artJ: located in, NAS PMID:8801422; IEA
- msbA: located in, HDA PMID:16858726; IEA
- exbB: located in, NAS PMID:10383757; NAS PMID:12618451; NAS PMID:12746439; NAS PMID:20420522; 4 more
- mlc: located in, NAS PMID:18319344
- napH: located in, IDA PMID:14674886
- potI: located in, NAS PMID:11421274; IEA
- yejA: located in, NAS PMID:17873039
- clpP: located in, HDA PMID:16858726
- btuB: located in, IDA PMID:15465872; IEA
- nikD: located in, NAS PMID:22885853
- mdlB: located in, IEA; ISM PMID:9593292
- gsiA: located in, NAS PMID:16109926
- pitB: located in, IDA PMID:11489853; IEA
- thiB: located in, NAS PMID:9535878
- atpG: located in, HDA PMID:16858726
- ddpB: located in, NAS PMID:9751644; IEA
- pstB: located in, NAS PMID:3881386; IEA
- rpoA: located in, HDA PMID:16858726
- mlaD: located in, NAS PMID:29358647
- frdB: located in, IDA PMID:16079137; HDA PMID:16858726
- H-NS: located in, HDA PMID:16858726
- oppB: located in, NAS PMID:3536860; NAS PMID:9495761; IEA
- fdnG: located in, IDA PMID:11884747; HDA PMID:16858726
- ClpB95: located in, HDA PMID:16858726
- bamE: located in, IDA PMID:16079137
- hda: located in, IDA PMID:12618445
- gltL: located in, NAS PMID:336628
- macA: located in, IDA PMID:16079137; IEA
- nuoG: is active in, IBA | located in, IDA PMID:16079137; IEA
- rfaD: located in, HDA PMID:16858726
- ydcU: located in, NAS PMID:18634750; IEA
- ddpF: located in, NAS PMID:9751644
- pstC: located in, NAS PMID:3881386; IEA; RCA PMID:2993631
- ompA: located in, IDA PMID:12509434; IDA PMID:3047121; IEA
- mdtO: located in, NAS PMID:19429622
- waaH: located in, IDA PMID:23372159
- modC: located in, NAS PMID:7665460; IEA
- yojI: located in, IEA; ISM PMID:11566977
- bepA: is active in, IBA | located in, IDA PMID:24003122; IEA
- ulaA: located in, IDA PMID:25686089; IEA
- hyaB (hydrogenase 1 large subunit): located in, HDA PMID:16858726; IDA PMID:1856178
- sbp: located in, NAS PMID:7608089
- pnp: located in, IDA PMID:16079137; HDA PMID:16858726
- tqsA (autoinducer 2 exporter): located in, RCA PMID:16385049
- pstA: located in, NAS PMID:3881386; IEA; RCA PMID:3881386
- ycjP: located in, NAS PMID:18634750; IEA
- cusA: located in, IDA PMID:20865003; IEA
- murP: located in, IDA PMID:15060041; IEA
- kefC: located in, IDA PMID:8019602; IEA
- mdtN: located in, NAS PMID:19429622
- dps: located in, HDA PMID:16858726
- idnT: located in, IEA; RCA PMID:9119199
- ybdG: located in, IEA; RCA PMID:20616037
- ugpA: is active in, IBA | located in, IDA PMID:23013274; IEA
- fepC: located in, NAS PMID:10986237
- dctA: located in, IDA PMID:357845; IEA
- fucP: located in, IDA PMID:7783647
- manX: located in, HDA PMID:16858726; IEA
- ssuC: located in, NAS PMID:10781534; IEA
- crr: located in, NAS PMID:12716891; HDA PMID:16858726
- fepB: located in, NAS PMID:10986237
- rbsA: located in, IDA PMID:25533465
- hisJ: located in, NAS PMID:8995374
- manY: located in, HDA PMID:16858726; IEA
- narG: is active in, IBA | located in, IDA PMID:16079137; HDA PMID:16858726; IEA
- cysU: located in, NAS PMID:7608089; IEA
- bamD: located in, IDA PMID:16079137
- pqiA: located in, IDA PMID:7751275
- narQ: located in, IEA; RCA PMID:1508040
- gsiB: located in, NAS PMID:16109926
- pdeF: located in, IDA PMID:15919996
- nikB: located in, NAS PMID:22885853; IEA
- mglC: located in, NAS PMID:6294056; IEA
- nuoB: located in, IDA PMID:16079137; HDA PMID:16858726
- lptC: located in, IDA PMID:18424520
- pykF (pyruvate kinase 1): located in, HDA PMID:16858726
- narH: is active in, IBA | located in, IDA PMID:16079137; HDA PMID:16858726; IEA
- fabI: located in, HDA PMID:16858726
- ycjO: located in, NAS PMID:18634750; IEA
- sbmA: located in, IEA; RCA PMID:11591690
- gor: located in, HDA PMID:16858726
- eno: located in, IDA PMID:16079137; HDA PMID:16858726
- yiaN: located in, NAS PMID:16385129; IEA
- deoA (thymidine phosphorylase): located in, HDA PMID:16858726
- cspC: located in, HDA PMID:16858726
- narI: located in, IDA PMID:16079137
- ecnA (entericidin A lipoprotein, antidote to entericidin B): located in, IDA PMID:9677290; IEA
- dgkA (diacylglycerol kinase): located in, IDA PMID:2984194; IEP PMID:8071224; IEA
- oppD: located in, NAS PMID:3536860; NAS PMID:9495761
- lysS (lysine--tRNA ligase): located in, HDA PMID:16858726
- pqiB (intermembrane transport protein PqiB): located in, RCA PMID:27795327
- gapA: located in, HDA PMID:16858726
- clsA (cardiolipin synthase A): is active in, IBA | located in, IDA PMID:353047
- mdtF (multidrug efflux pump RND permease MdtF): located in, HDA PMID:16858726; IEA
- yidC: located in, IDA PMID:10675323; IDA PMID:18456666; NAS PMID:8253068; IEA
- arnC: located in, IDA PMID:15695810
- yeeO (FMN/FAD exporter): located in, IDA PMID:25482085; IEA
- oppF: located in, NAS PMID:3536860; NAS PMID:9495761
- pal: located in, NAS PMID:17233825; IEA
- ssuB: located in, NAS PMID:10781534
- infC: located in, HDA PMID:16858726
- fxsA: located in, IDA PMID:10497017; IEA
- yehW: located in, NAS PMID:26325238; IEA
- secE: located in, IDA PMID:8253068; NAS PMID:8253068; IDA PMID:9180258; IEA
- tauB: located in, NAS PMID:10781534
- cysW: located in, NAS PMID:7608089; IEA
- macB: located in, IDA PMID:11544226; IDA PMID:16079137; IEA
- livH: located in, NAS PMID:2195019; IEA
- fepG: located in, NAS PMID:10986237; IEA
- yphE: located in, NAS PMID:18634750
- artP: located in, NAS PMID:8801422
- fepA: located in, NAS PMID:10383757
- GndA: located in, IDA PMID:29039649
- modA: located in, NAS PMID:7665460
- dppA: located in, NAS PMID:7536291
- bamC: located in, IDA PMID:16079137
- gntT: located in, IDA PMID:9045817; IEA
- tsf: located in, HDA PMID:16858726
- thiP: located in, NAS PMID:9535878; IEA
- tdcC: located in, IEA; RCA PMID:3053659
- dppC: located in, NAS PMID:16905647; NAS PMID:7536291; IEA
- exbD (Ton complex subunit ExbD): located in, NAS PMID:10383757; NAS PMID:12618451; NAS PMID:12746439; NAS PMID:20420522; 4 more
- blr: located in, IDA PMID:10931331
- adhE: located in, HDA PMID:16858726
- bamA: located in, IDA PMID:16079137
- entE: located in, EXP PMID:10692387; IEA
- mscS: located in, IDA PMID:12080120; IDA PMID:2480919; IEA
- tdcE: located in, IDA PMID:16858726
- lsrC: located in, NAS PMID:15601708; IEA
- btuD (vitamin B12 ABC transporter ATP binding subunit): located in, IDA PMID:23000901
- cysA: located in, NAS PMID:7608089; IEA
- fhuE: located in, NAS PMID:2162465
- rstB: located in, IEA; RCA PMID:9205844
- araH: located in, IDA PMID:2445995; NAS PMID:2656640; IEA
- tauA: located in, NAS PMID:10781534
- yehX: located in, NAS PMID:26325238
- ecnB: located in, IDA PMID:9677290; IEA
- glnQ: located in, NAS PMID:30239791
- hybO (hydrogenase 2 small subunit): is active in, IBA | located in, HDA PMID:16858726
- araF: located in, NAS PMID:2656640
- nuoJ: located in, IDA PMID:16079137
- hokD: located in, IDA PMID:3019679; IEA
- fhuA: located in, NAS PMID:9353297
- nuoH: located in, IDA PMID:16079137; IEA
- ynjD: located in, NAS PMID:18634750
- pflB: located in, HDA PMID:16858726
- wecA: located in, IDA PMID:10629198; IEA
- nuoE (NADH:quinone oxidoreductase subunit E): located in, IDA PMID:11997136; IDA PMID:16079137; IMP PMID:22063474
- groL: located in, HDA PMID:16858726
- glnA: is active in, IBA | located in, HDA PMID:16858726
- thiQ: located in, NAS PMID:9535878; IEA
- viaA: located in, IDA PMID:24454883
- cirA: located in, NAS PMID:2139424
- fecE: located in, NAS PMID:2651410
- znuA: located in, NAS PMID:9680209
- metI: located in, IDA PMID:30352853; IEA
- fecD: located in, NAS PMID:2651410; IEA
- sdhA: located in, NAS PMID:16079137
- mlaF: located in, NAS PMID:29358647
- torY: located in, IDA PMID:11004177; IEA
- potC: located in, NAS PMID:11421274; IEA
- tatC: located in, IDA PMID:10747959; IEA
- alsC: located in, NAS PMID:9401019; IEA
- rbsB (ribose ABC transporter periplasmic binding protein): located in, HDA PMID:16858726; IDA PMID:25533465
- yphF: located in, NAS PMID:18634750
- torC: located in, IDA PMID:8022286; IEA; ISM PMID:8022286
- tolC: located in, IDA PMID:15465872; IDA PMID:16079137
- yehY: located in, NAS PMID:26325238; IEA
- ybjC (DUF1418 domain-containing protein YbjC): located in, IDA PMID:27252779
- secG: located in, IDA PMID:8253068; NAS PMID:8253068; IEA
- fbaB: located in, HDA PMID:16858726
- malE: located in, IDA PMID:16079137
- pbpC: located in, ISM PMID:10542235
- eda: located in, HDA PMID:16858726
- fdoG: located in, HDA PMID:16858726
- mraY: located in, IDA PMID:215212; IEA
- ftsK: located in, IDA PMID:10922461; IDA PMID:9723913
- mppA: located in, NAS PMID:16905647; NAS PMID:9495761
- cusS: located in, NAS PMID:11283292; TAS PMID:11283292; IEA
- gsiC: located in, NAS PMID:16109926; IEA
- gltJ: located in, NAS PMID:336628; IEA
- alsB: located in, HDA PMID:16858726; NAS PMID:9401019
- nuoC (NADH:quinone oxidoreductase subunit CD): located in, IDA PMID:16079137; HDA PMID:16858726
- nuoN: located in, IDA PMID:16079137
- etk: located in, IDA PMID:10369665; IEA
- hyfG: located in, NAS PMID:22771922
- hisQ: located in, NAS PMID:8801422; NAS PMID:8995374; IEA
- tyrS: located in, HDA PMID:16858726
- yhdZ: located in, NAS PMID:18634750
- emrE: located in, IDA PMID:12356478; IDA PMID:9688273; IEA
- creC: located in, IEA; RCA PMID:3531171
- gltI: located in, NAS PMID:336628
- ghxQ: located in, IDA PMID:24214977; IEA
- ssuA: located in, NAS PMID:10781534; IEA
- atpD: located in, HDA PMID:16858726
- uspA (universal stress protein A): located in, HDA PMID:16858726
- ridA: located in, HDA PMID:16858726
- dppD: located in, NAS PMID:16905647; NAS PMID:7536291
- ugpB: is active in, IBA | located in, IDA PMID:23013274
- nuoM (NADH:quinone oxidoreductase subunit M): located in, IDA PMID:16079137
- yiaM: located in, NAS PMID:16385129
- fecA: located in, NAS PMID:12618451
- cydB: located in, IDA PMID:15919996; IDA PMID:1851043; IEA
- manZ: located in, HDA PMID:16858726; IEA
- cysP: located in, NAS PMID:7608089
- pstS: located in, NAS PMID:3881386
- ydcT: located in, NAS PMID:18634750
- ubiK: located in, IDA PMID:30686758
- nuoK: located in, IDA PMID:16079137
- livJ: located in, NAS PMID:2195019
- proX: located in, IDA PMID:16079137
- betA: is active in, IBA | located in, IDA PMID:3512525
- pheT: located in, HDA PMID:16858726
- malF: located in, IDA PMID:16079137; IDA PMID:18456666; IEA
- yhdY: located in, NAS PMID:18634750; IEA
- bfr: located in, HDA PMID:16858726
- artQ: located in, NAS PMID:8801422; IEA
- proV: located in, IDA PMID:16079137; IEA
- umuC: located in, IDA PMID:2552436
- secY: located in, IDA PMID:3004955; IDA PMID:8253068; NAS PMID:8253068; IEA
- lptG: located in, IDA PMID:15919996; NAS PMID:19500581; IEA
- sdhD: located in, NAS PMID:16079137; IEA
- dnaJ: located in, IDA PMID:3889001; IDA PMID:6220698
- zraS: located in, IDA PMID:11243806
- mglB (D-galactose/methyl-galactoside ABC transporter periplasmic binding protein): located in, NAS PMID:6294056
- livK: located in, NAS PMID:2195019
- nuoL: located in, IDA PMID:16079137
- fdnH: located in, IDA PMID:11884747; HDA PMID:16858726; IEA
- sodB: located in, HDA PMID:16858726
- sapB: located in, NAS PMID:18634750; IEA
- yajC: located in, NAS PMID:8253068
- tisB: located in, IDA PMID:23062338
- gltK: located in, NAS PMID:336628; IEA
- mdh: located in, HDA PMID:16858726
- tonB: located in, NAS PMID:10383757; NAS PMID:12618451; NAS PMID:12746439; NAS PMID:20420522; 3 more
- ydcS: located in, NAS PMID:18634750
- fdoH: located in, HDA PMID:16858726; IEA
- tig: located in, HDA PMID:16858726
- malG: located in, IDA PMID:16079137; IDA PMID:18456666; IEA
- yddA: located in, IEA; ISM PMID:9593292
- modB: located in, NAS PMID:7665460; IEA
- talB: located in, HDA PMID:16858726
- frdC: located in, IDA PMID:16079137; IEA
- deoC: located in, HDA PMID:16858726
- rarD: located in, IDA PMID:15919996; IEA
- setA: located in, IDA PMID:10438463; IEA
- lpxL: is active in, IBA | located in, IDA PMID:8662613; IEA
- hemG: located in, IDA PMID:365243
- ddpD: located in, NAS PMID:9751644
- araG: located in, NAS PMID:2656640
- fdhF: is active in, IBA | located in, NAS PMID:22771922
- ugpE: is active in, IBA | located in, IDA PMID:23013274; IEA
- narV: located in, IDA PMID:2139607
- osmF: located in, NAS PMID:26325238
- lpp: located in, HDA PMID:16858726
- lysU: located in, HDA PMID:16858726
- hslU: located in, HDA PMID:16858726
- purA (adenylosuccinate synthetase): located in, HDA PMID:16858726
- rhlB: located in, IDA PMID:16079137
- setB: located in, IDA PMID:10438463; IDA PMID:14617174; IEA
- hupA: located in, HDA PMID:16858726
- upp: located in, HDA PMID:16858726
- potB: located in, NAS PMID:11421274; IEA
- lpd: located in, HDA PMID:16858726
- alsA: located in, NAS PMID:9401019
- rpoC (RNA polymerase subunit beta'): located in, HDA PMID:16858726
- frdA: located in, IDA PMID:16079137; HDA PMID:16858726
- mdtP: is active in, IBA | located in, NAS PMID:19429622; IEA
- gadA: located in, HDA PMID:16858726
- nfsB: located in, HDA PMID:16858726
- ugpC: located in, IDA PMID:23013274
- metG: located in, HDA PMID:16858726
- rpsA: located in, HDA PMID:16858726
- hyfC: located in, NAS PMID:22771922; IEA
- cydH: located in, IDA PMID:19121005; RCA PMID:19121005
- ddpA: located in, NAS PMID:9751644
- glyA: located in, HDA PMID:16858726
- cydA: located in, IDA PMID:15919996; HDA PMID:16858726
- yhdX: located in, NAS PMID:18634750; IEA
- sapD: located in, NAS PMID:18634750
- tolB: located in, NAS PMID:17233825
- fdnI: located in, IDA PMID:11884747; IEA
- napC: located in, IEA; RCA PMID:8842153
- lsrA: located in, NAS PMID:15601708
- yiaO: located in, NAS PMID:16385129
- pqqU: located in, NAS PMID:20420522
- btuF: located in, IDA PMID:23000901
- wzzE: located in, IEA; RCA PMID:10515954
- fepD: located in, NAS PMID:10986237; IEA
- znuC: located in, NAS PMID:9680209
- atoS: located in, IEA; RCA PMID:18534200
- dinQ: located in, IDA PMID:23408903
- ghoT: located in, IDA PMID:24373067
- hslJ: located in, RCA PMID:12892888
- narY: is active in, IBA | located in, IDA PMID:2139607; IEA
- baeS: located in, IDA PMID:8282725; IEA
- cydX: located in, IDA PMID:15919996
- PBP1Balpha: located in, HDA PMID:16858726
- artM: located in, NAS PMID:8801422; IEA
- potH: located in, NAS PMID:11421274; IEA
- hyfF: located in, NAS PMID:22771922
- rho: located in, HDA PMID:16858726
- xylG: located in, NAS PMID:26527647; IEA
- gadB (glutamate decarboxylase B): located in, HDA PMID:16858726; IEA
- ycaC: located in, HDA PMID:16858726
- rhtB: located in, IEA; RCA PMID:10386596
- bamB: is active in, IBA | located in, IDA PMID:16079137
- mltD: located in, NAS PMID:10843862; IEA
- uraA (uracil:H(+) symporter UraA): located in, IDA PMID:21423164; IDA PMID:7721693; IEA
- atpA: located in, HDA PMID:16858726
- yccA: located in, IDA PMID:9636708; IEA
- mlaB: located in, NAS PMID:29358647
- djlA: located in, IDA PMID:9364917
- potA: located in, NAS PMID:11421274; IEA
- aceE: located in, HDA PMID:16858726
- xylF: located in, NAS PMID:26527647
- sapA: located in, NAS PMID:18634750
- lacY: located in, IDA PMID:12893935; IDA PMID:4900505; IEA
- ynjB: located in, NAS PMID:18634750
- gsiD: located in, NAS PMID:16109926; IEA
- lsrD: located in, NAS PMID:15601708; IEA
- wrbA: is active in, IBA | located in, HDA PMID:16858726
- rpoB: located in, HDA PMID:16858726
- waaA: located in, IDA PMID:2651435
- ydcV: located in, NAS PMID:18634750; IEA
- nikC: located in, NAS PMID:22885853; IEA
- hyfB: located in, NAS PMID:22771922
- hyaA (hydrogenase 1 small subunit): is active in, IBA | located in, IDA PMID:1856178; ISM PMID:12115052
- clsB: is active in, IBA | located in, IDA PMID:10634942
- tnaA: located in, HDA PMID:16858726
- proW: located in, IDA PMID:16079137; IEA
- narZ: is active in, IBA | located in, HDA PMID:16858726; IDA PMID:2139607; IEA
- rne: located in, IDA PMID:16079137
- yejF: located in, NAS PMID:17873039
- argT: located in, NAS PMID:8801422
- lpxK (tetraacyldisaccharide 4'-kinase): located in, IDA PMID:9268317
- oppA: located in, NAS PMID:3536860
- ahpC: located in, HDA PMID:16858726
- rbsC: located in, IDA PMID:25533465; IEA
- hisM: located in, NAS PMID:8801422; NAS PMID:8995374; IEA
- dnaK: is active in, IBA | located in, HDA PMID:16858726
- hyfD: located in, NAS PMID:22771922
- znuB: located in, NAS PMID:9680209
- frdD: located in, IDA PMID:16079137; IEA
- tauC: located in, NAS PMID:10781534; IEA
- pyrD: located in, IDA PMID:14197872; IEA
- tolA: located in, NAS PMID:17233825; IEA
- xylH: located in, NAS PMID:26527647; IEA
- glnH: located in, NAS PMID:30239791; IEA
- acrD: located in, IDA PMID:15743938; IEA
- ynjC: located in, NAS PMID:18634750; IEA
- ackA: located in, HDA PMID:16858726
- ppa: located in, HDA PMID:16858726
- btuC: located in, IDA PMID:23000901; IDA PMID:3528128; IEA
- acrB: located in, HDA PMID:16858726; IEA
- metN: located in, IDA PMID:30352853
- artI: located in, NAS PMID:8801422; IEA
- entD (phosphopantetheinyl transferase EntD): located in, EXP PMID:2526281; IEA
- menA: located in, IDA PMID:949474; IEA
- kdgT: located in, IDA PMID:6094479; IEA
- hyfE: located in, NAS PMID:22771922
- yejE: located in, NAS PMID:17873039; IEA
- sdhB (succinate:quinone oxidoreductase,): located in, NAS PMID:16079137
- fiu: located in, NAS PMID:12746439
- dppF: located in, NAS PMID:16905647; NAS PMID:7536291
- ompF: located in, IDA PMID:15465872; IEA
- tpiA: located in, HDA PMID:16858726
- secD: located in, NAS PMID:8253068
- xapB: located in, IDA PMID:7559336; IEA
- sapC: located in, NAS PMID:18634750; IEA
- mdlA: located in, IEA; ISM PMID:9593292
- yejB: located in, NAS PMID:17873039; IEA
- sapF: located in, NAS PMID:18634750
- sppA: located in, HDA PMID:16858726; IEA
- rpsG: located in, HDA PMID:16858726
- panB: located in, HDA PMID:16858726
- alaS: located in, HDA PMID:16858726
- uhpC: located in, IDA PMID:12654000; IEA
- livF (branched chain amino acid/phenylalanine ABC transporter ATP binding subunit LivF): located in, NAS PMID:2195019
- lsrB: located in, NAS PMID:15601708
- nuoI: located in, IDA PMID:16079137; IEA
- purC: located in, HDA PMID:16858726
- ypdK: located in, IDA PMID:19121005; IEA
- IF-2: located in, HDA PMID:16858726
- opgB: is active in, IBA | located in, IDA PMID:6296144
- ddpC: located in, NAS PMID:9751644; IEA
- ompN: located in, IDA PMID:9642192; IEA
- deoD: located in, HDA PMID:16858726

Genes annotated directly: located in, IEA (420):
argO mngA narU yfbL ycfJ marC sfmD ynjF eamA mdtM eptA mscK kgtP fruA slt yoaE melB pldA yjfF flhA mreD yagG ftsW dcuB rhtC
ychE cyoE yghQ torS eptB yfeO paeA tatA ccmH yhaH yfdG yjeM bcsB tcyL yfjD hsrA ycaM frvB bacA fimD gltS hycF tsr cyoC aroP
aqpZ eamB yhfL cyoB qmcA mtgA proP yhaI dsbD uidB ynbA chaA adiC putP setC fliO fliJ yfhR yqaE mdtB arnT ytfF yidK barA nanT
ynfH ynaI tcyJ yhjE wzzB dgcN mrdB yrbG ydhU ybbY yfbS narK leuE cyoD yhgN lamB yhiD yihO allW wzc gudP gspF yihN ygdQ phoQ
tatE yfcA fdoI ccmD ydgI clcA yjeH ybgQ ydhJ ybaL focA ppdB nrfE narX yhhJ cdsA plaP hokB ygjQ dauA bcr yjhF fliN frlA cvrA
cmtA frvA agaD agaC acrE secA fliQ ttdT betT gspO zntB ybjM pyrS abrB garP yceJ yidX ygcS tcyP fhuB rsxD yraJ yebZ ansP flhB
yohC nupG yfcC cadB potE glpG mdtD cstA acrF dcuA xanP ccmC aaeA ybhS shoB htrE wzyE dtpA rfbX mdtA phoR ycaI yniD dcuC rsxA
wzxC puuP amtB fliR ydjZ srlA gadC shiA wzxE srlE hemY lgoT uhpB fliP rsxE lepB rbbA sgcC acrA mokC emrY yahN mdtJ hokC uhpT
nrfF tcdA ymiB yeaV gntU ytfT fieF arnE pgsA dtpC arcB ymgE btsT rodZ ybhR yoaI treB fryA sstT yadH mrdA nagE mgtA citT nhaB
caiT tatB mscM qseC kup mlaA tehA nupC yehB hprS ldtD ytcA yjfZ emrB appB hycD hokA rsxC uacT crcB hflC fryC nhaA mltF rutG
dtpB glpT ccmF ppdC mdtE glpC ydfJ ftsH ybhI satP emtA ascF yeiH psuT eutH yddG pdeK trhA ygiM btsS ybbP brnQ yhcD thrP nirC
zipA cybB psiE yiiR yedA pnuC gltP yfiB chiP clcB lnt nimT glpF igaA rhaT ynbB sdaC alaE feoB elfC lolD corA ypfJ pheP kefB
yicJ rhtA mtlA ybiO cydD focB yfdC hokE ccmB aer fepE gdx mdtI alx ygjI xanQ pntB ydeT cdh hyaC ynfA yihP yiaD hflK mltC
envZ trkH yegT kdpC dsbB yggT gspK hofC chbC phoE yaiY ubiA glrK ybaT ybeX glvC rseP ibsD yohJ ydcO cycA mdfA lolC cpxA ygbN
cusB yegH hyfH ghxP arsB dmsC tap yjbB kdpB yeiS yqeJ frwC ompC uidC cydC yicL ppdD plsC yodB cyoA yaaJ pitA lspA ppdA ykfM
bglF yeaQ yciB trg punC dsdX panF dinF ynfM ybiR bcsA rcsC mntH phnC yjhP atpH pppA malX yddL trkG yfdV nupX cvpA bglH yjcE
dtpD kdpD tar adeQ lolE ftsL yaaU zitB mdtC adeP yhjX basS nepI dhaM dcuD actP rsxG arnF yadI flk

Genes annotated directly: is active in, IBA (12):
- yajR (putative transport protein YajR)
- ybjJ
- aas (fused 2-acylglycerophospho-ethanolamine acyltransferase/acyl-acyl carrier protein synthetase)
- hscA
- yegD (HSP70 family protein YegD)
- napA (periplasmic nitrate reductase subunit NapA)
- ydiN (putative transporter YdiN)
- ppk (polyphosphate kinase)
- loiP (metalloprotease LoiP)
- ycaL (periplasmic protease YcaL)
- ynbC (hydrolase/methyltransferase domain-containing protein YnbC)
- ydeP (putative oxidoreductase YdeP)

Genes annotated directly: is active in, IBA | located in, IEA (21):
yhbE, ydiM, lpxM, zntA, yijE, yecN, bioP, ampG, ftsX, mhpT, mmuP, araE, lpxP, zupT, cusC, lysP, yhhN, mdtK, xylE, proY, galP

Complexes and other annotated entities (73):
- Putrescine ABC transporter complex: located in, NAS PMID:11421274
- Glutathione ABC transporter complex: located in, NAS PMID:16109926
- RNA degradosome: located in, IDA PMID:16079137
- Branched chain amino acid ABC transporter complex: located in, NAS PMID:2195019
- Methionine ABC transporter complex: located in, IDA PMID:30352853
- Tol-Pal cell envelope complex: located in, NAS PMID:17233825
- Peptide ABC transporter complex: located in, NAS PMID:17873039
- sn-glycerol-3-phosphate ABC transporter complex: located in, IDA PMID:23013274
- Histidine ABC transporter complex: located in, NAS PMID:8995374
- Nitrate reductase A complex: located in, IDA PMID:16079137
- YiaMNO tripartite ATP-independent periplasmic transporter complex: located in, NAS PMID:16385129
- YdcSTUV ABC transporter complex: located in, NAS PMID:18634750
- Putative peptide ABC transporter: located in, NAS PMID:18634750
- Nickel ABC transporter complex: located in, NAS PMID:22885853
- YcjNOP ABC transporter complex: located in, NAS PMID:18634750
- Glycine/Proline betaine ABC transporter complex: located in, IDA PMID:16079137
- Cytochrome bd-I ubiquinol oxidase complex: located in, IDA PMID:15919996
- Ferric-citrate outer membrane transporter complex: located in, NAS PMID:12618451
- Ferric-citrate ABC transporter complex: located in, NAS PMID:2651410
- Ferric-enterobactin ABC transporter complex: located in, NAS PMID:10986237
- Plasma membrane fumarate reductase complex: located in, IDA PMID:16079137
- BAM complex: located in, IDA PMID:16079137
- Glucose-specific enzyme II complex: located in, NAS PMID:12716891
- Formate hydrogenlyase-H/Hydrogenase-4 complex: located in, NAS PMID:22771922
- Branched chain amino acid, leucine-specific ABC transporter complex: located in, NAS PMID:2195019
- Xylose ABC transporter complex: located in, NAS PMID:26527647
- mlc-EIIB transcriptional regulator complex: located in, NAS PMID:18319344
- Oligopeptide ABC transporter complex: located in, NAS PMID:3536860
- lptBFG LPS ABC transporter complex: located in, NAS PMID:19500581
- Polar amino acid ABC transporter complex: located in, NAS PMID:8801422
- Aliphatic sulfonate ABC transporter complex: located in, NAS PMID:10781534
- Formate dehydrogenase N complex: located in, IDA PMID:11884747
- Heme/dipeptide ABC transporter complex, mppA variant: located in, NAS PMID:16905647
- Cobalamin ABC transporter complex: located in, IDA PMID:23000901
- Ferrichrome outer membrane transporter complex: located in, NAS PMID:9353297
- Low affinity betaine ABC transporter complex: located in, NAS PMID:26325238
- Phosphate ABC transporter complex: located in, NAS PMID:3881386
- Putative amino acid ABC transporter complex: located in, NAS PMID:18634750
- Ferric-coprogen outer membrane transporter complex: located in, NAS PMID:2162465
- MlaFEDB lipid transport complex: located in, NAS PMID:29358647
- Dipeptide ABC transporter complex: located in, NAS PMID:9751644
- Protein-conducting channel SecYEG complex: located in, IDA PMID:8253068
- Glutamine ABC transporter complex: located in, NAS PMID:30239791
- Ferric-enterobactin outer membrane transporter complex: located in, NAS PMID:10383757
- Sulfate/thiosulfate ABC transporter complex, sbp variant: located in, NAS PMID:7608089
- Molybdate ABC transporter complex: located in, NAS PMID:7665460
- Respiratory chain complex I: located in, IDA PMID:16079137
- SdsRQP multidrug transport complex: located in, NAS PMID:19429622
- Uncharacterized yncD-DHBS outer membrane transporter complex: located in, NAS PMID:20420522
- Nitrate reductase Z complex: located in, IDA PMID:2139607
- Arginine ABC transporter complex, artJ variant: located in, NAS PMID:8801422
- Taurine ABC transporter complex: located in, NAS PMID:10781534
- Glutamate/aspartate ABC transporter complex: located in, NAS PMID:336628
- Holo-translocon SecYEG-SecDF-YajC-YidC complex: located in, NAS PMID:8253068
- Autoinducer-2 ABC transporter complex: located in, NAS PMID:15601708
- Sulfate/thiosulfate ABC transporter complex, cypP variant: located in, NAS PMID:7608089
- RbsABC ribose ABC transporter: located in, IDA PMID:25533465
- Spermidine ABC transporter complex: located in, NAS PMID:11421274
- Ferric-catecholate outer membrane transporter complex: located in, NAS PMID:2139424
- Thiamine ABC transporter complex: located in, NAS PMID:9535878
- Murein tripeptide ABC transporter complex: located in, NAS PMID:9495761
- MacAB-TolC ABC transporter complex: located in, IDA PMID:16079137
- YphDEF ABC transporter complex: located in, NAS PMID:18634750
- Maltose ABC transporter complex: located in, IDA PMID:16079137
- Respiratory chain complex II: located in, NAS PMID:16079137
- fiu outer membrane transporter complex: located in, NAS PMID:12746439
- Arabinose ABC transporter complex: located in, NAS PMID:2656640
- Zinc ABC transporter complex: located in, NAS PMID:9680209
- Heme/dipeptide ABC transporter complex, dppA variant: located in, NAS PMID:7536291
- Beta-methyl-D-galactoside/galactose ABC transporter complex: located in, NAS PMID:6294056
- Arginine ABC transporter complex, artI variant: located in, NAS PMID:8801422
- YnjBCD ABC transporter complex: located in, NAS PMID:18634750
- D-allose ABC transporter complex: located in, NAS PMID:9401019
